Organism: Caenorhabditis elegans
Source: Alliance of Genome Resources disease annotations
Evidence codes: IEA electronic annotation

Associated genes (1):
- hsp-1 (Heat shock protein hsp-1): implicated via orthology, IEA based on HSPA1B (Hsa)

Further genes annotated to more specific terms (1):
sta-1

Disease: urinary tract infection
An urinary system disease that is characterized by an infection in any part of the urinary system, including the kidneys, ureters, bladder or urethra.
Identifier: DOID:0080784
Synonyms: urinary tract infections; UTI
Parent terms: is a bacterial infectious disease; is a urinary system disease
Child terms with annotated genes: urinary schistosomiasis (1)
